# dendritic spine

Organism: Canis lupus familiaris
Source: Gene Ontology annotations
Aspect: cellular component
Evidence codes: IBA biological aspect of ancestor; IEA electronic annotation

A small, membranous protrusion from a dendrite that forms a postsynaptic compartment, typically receiving input from a single presynapse. They function as partially isolated biochemical and an electrical compartments. Spine morphology is variable:they can be thin, stubby, mushroom, or branched, with a continuum of intermediate morphologies. They typically terminate in a bulb shape, linked to the dendritic shaft by a restriction. Spine remodeling is though to be involved in synaptic plasticity.

Genes annotated directly (4):
- GABRB2 (gamma-aminobutyric acid type A receptor subunit beta2): is active in, IEA
- GABRB3 (gamma-aminobutyric acid type A receptor subunit beta3): is active in, IEA
- SRGAP2 (SLIT-ROBO Rho GTPase activating protein 2): is active in, IBA; IEA | located in, IEA
- ZDHHC12 (zinc finger DHHC-type palmitoyltransferase 12): is active in, IEA

Genes annotated directly: located in, IEA (46):
ABHD17A, ABHD17B, ABHD17C, ABR, ADGRB1, ADORA1, ALS2, APBA2, ARC, BCR, CALB1, CAMK2A, DLG4, DOCK10, DRD1, DRD5, FARP1, FBXO2, FMR1, GPM6A, GRIN2A, HOMER1, ITGB1, KCND3, MYL7,
NEDD4, NEURL1, NGFR, NOS1, NR1D1, NTRK2, PALM, PALMD, PDLIM4, PPFIA2, PPP3CA, PSD, PTCHD1, PTEN, PTPRO, RPH3A, SORCS2, STRN, STX4, SYNDIG1, TENM2

Genes annotated directly: is active in, IBA | located in, IEA (18):
A0A8I3NFJ8, AKAP5, APBA1, APBA3, ARHGAP44, FRMPD4, GRID2, KCNA4, KCND1, KCND2, LZTS1, LZTS3, OPHN1, SEZ6, SHANK1, SHANK2, SHANK3, TANC2

Genes annotated directly: is active in, IBA (6):
- A0A8I3N4J8
- GRID1 (glutamate ionotropic receptor delta type subunit 1)
- GRIA3 (glutamate ionotropic receptor AMPA type subunit 3)
- GRIA1 (glutamate ionotropic receptor AMPA type subunit 1)
- KCNN2 (potassium calcium-activated channel subfamily N member 2)
- RHOA (ras homolog family member A)

Further genes annotated to more specific terms (11):
- ATP6AP2 (ATPase H+ transporting accessory protein 2)
- CLCN2 (chloride voltage-gated channel 2)
- DAGLA (diacylglycerol lipase alpha)
- GPER1 (G protein-coupled estrogen receptor 1)
- ICAM5 (intercellular adhesion molecule 5)
- SHISA6 (shisa family member 6)
- SHISA7 (shisa family member 7)
- SHISA8 (shisa family member 8)
- SHISA9 (shisa family member 9)
- SYNPO (synaptopodin)
- TRPV1 (transient receptor potential cation channel subfamily V member 1)

Identifier: GO:0043197
Synonyms: dendrite spine
Parent terms: is a neuron spine; is a postsynapse; part of dendrite
Child terms with annotated genes: dendritic spine membrane (11); spine apparatus (1)
